Organism: Caenorhabditis elegans
Source: Alliance of Genome Resources curated wild-type expression

Genes expressed here (120):
- aho-3 (Alpha/beta hydrolase domain-containing protein aho-3): (Nematoda Life Stage, in situ reporter) PMID:22512337
- arrd-4 (Arrestin C-terminal-like domain-containing protein): (Nematoda Life Stage, in situ reporter) PMID:33378642
- bas-1 (Aromatic-L-amino-acid decarboxylase): (Nematoda Life Stage, in situ reporter) PMID:33378642; (Nematoda Life Stage, in situ reporter) PMID:15287963
- C33A12.4 (TFIP11): (Nematoda Life Stage, in situ reporter) PMID:15693946
- cank-26 (Cilia- and flagella-associated protein 157): (Nematoda Life Stage, in situ reporter) PMID:15693946
- cat-1 (Major facilitator superfamily (MFS) profile domain-containing protein): (Nematoda Life Stage, immunohistochemistry) PMID:9870940
- cat-4 (GTP cyclohydrolase 1): (Nematoda Life Stage, in situ reporter) PMID:12135927
- ceh-100 (Homeobox domain-containing protein): (L4 larva Ce, expression assay) PMID:32814896
- ceh-19 (Homeobox protein ceh-19): (Nematoda Life Stage, in situ reporter) PMID:23315936; (L4 larva Ce, in situ reporter) PMID:32814896
- ceh-21 (Homeobox protein ceh-21): (L4 larva Ce, in situ reporter) PMID:32814896
- ceh-23 (Homeobox protein ceh-23): (L4 larva Ce, expression assay) PMID:32814896
- ceh-30 (Homeobox protein ceh-30): (L4 larva Ce, in situ reporter) PMID:32814896
- ceh-38 (Homeobox protein ceh-38;One cut domain family member): (L4 larva Ce, in situ reporter) PMID:32814896
- ceh-39 (Homeobox protein ceh-39): (L4 larva Ce, in situ reporter) PMID:32814896
- ceh-41 (Homeobox domain-containing protein): (L4 larva Ce, in situ reporter) PMID:32814896
- ceh-44 (Homeobox protein cut-like ceh-44): (L4 larva Ce, expression assay) PMID:32814896
- ceh-48 (One cut domain family member): (L4 larva Ce, in situ reporter) PMID:32814896
- ceh-57 (Homeobox domain-containing protein): (L4 larva Ce, in situ reporter) PMID:32814896
- ceh-58 (Homeobox domain-containing protein): (L4 larva Ce, expression assay) PMID:32814896
- ceh-74 (Homeobox domain-containing protein): (L4 larva Ce, in situ reporter) PMID:32814896
- ceh-82 (Homeobox domain-containing protein): (L4 larva Ce, in situ reporter) PMID:32814896
- ceh-88 (Homeobox domain-containing protein): (L4 larva Ce, in situ reporter) PMID:32814896
- ceh-89 (Homeodomain-only protein): (L4 larva Ce, expression assay) PMID:32814896
- ceh-9 (Homeobox protein ceh-9): (L4 larva Ce, in situ reporter) PMID:32814896; (Nematoda Life Stage, in situ reporter) PMID:33378642
- che-3 (Cytoplasmic dynein 2 heavy chain 1): (Nematoda Life Stage, in situ reporter) PMID:10790327
- che-7 (Innexin): (Nematoda Life Stage, in situ reporter) PMID:19621339
- cho-1 (High-affinity choline transporter 1): (Nematoda Life Stage, in situ reporter) PMID:26705699; (Nematoda Life Stage, in situ reporter) PMID:33378642
- csk-1 (Serine-threonine/tyrosine-protein kinase catalytic domain-containing protein;Tyrosine-protein kinase csk-1): (Nematoda Life Stage, in situ reporter) PMID:12527374
- daf-2 (Insulin-like receptor subunit beta;Protein kinase domain-containing protein;receptor protein-tyrosine kinase): (Nematoda Life Stage, in situ reporter) PMID:24727120
- daf-25 (Dauer abnormal formation protein 25): (Nematoda Life Stage, in situ reporter) PMID:21124868
- die-1 (C2H2-type domain-containing protein): (Nematoda Life Stage, in situ reporter) PMID:15306811
- dkf-1 (Serine/threonine-protein kinase dkf-1): (Nematoda Life Stage, in situ reporter) PMID:16613841
- dop-6 (G-protein coupled receptors family 1 profile domain-containing protein): (Nematoda Life Stage, in situ reporter) PMID:27984591; (Nematoda Life Stage, in situ reporter) PMID:33378642
- dpy-14 (Nematode cuticle collagen N-terminal domain-containing protein): (Nematoda Life Stage, in situ reporter) PMID:16496175
- dyf-11 (TRAF3-interacting protein 1): (Nematoda Life Stage, in situ reporter) PMID:15693946
- dyf-3 (Clusterin-associated protein 1 homolog): (Nematoda Life Stage, in situ reporter) PMID:15713455
- dylt-1 (DYnein Light chain (Tctex type)): (Nematoda Life Stage, in situ reporter) PMID:21695221
- efn-2 (Ephrin RBD domain-containing protein): (Nematoda Life Stage, in situ reporter) PMID:23979582
- egl-30 (Guanine nucleotide-binding protein subunit alpha): (Nematoda Life Stage, in situ reporter) PMID:23325232
- egl-43 (Zinc finger protein egl-43): (Nematoda Life Stage, immunohistochemistry) PMID:10049362
- elc-2 (Elongin-C): (Nematoda Life Stage, in situ reporter) PMID:29241538
- elpc-1 (Elongator complex protein 1): (Nematoda Life Stage, in situ reporter) PMID:19593383
- elpc-3 (Elongator complex protein 3): (Nematoda Life Stage, in situ reporter) PMID:19593383
- flp-12 (FMRF-Like Peptide): (Nematoda Life Stage, in situ reporter) PMID:33378642
- flp-21 (GLGPRPLRF-amide): (Nematoda Life Stage, in situ reporter) PMID:28143932; (Nematoda Life Stage, in situ reporter) PMID:19349961
- flp-34 (FMRF-Like Peptide): (Nematoda Life Stage, in situ reporter) PMID:32576621
- glb-5 (Globin domain-containing protein): (Nematoda Life Stage, in situ reporter) PMID:19285466
- gpa-10 (Guanine nucleotide-binding protein alpha-10 subunit): (Nematoda Life Stage, in situ reporter) PMID:10192394
- gpa-13 (Guanine nucleotide-binding protein alpha-13 subunit): (Nematoda Life Stage, in situ reporter) PMID:10192394; (Nematoda Life Stage, in situ reporter) PMID:33378642
- gpa-18 (G Protein, Alpha subunit): (Nematoda Life Stage, in situ reporter) PMID:33378642
- gpa-3 (Guanine nucleotide-binding protein alpha-3 subunit): (Nematoda Life Stage, in situ reporter) PMID:33378642; (Nematoda Life Stage, in situ reporter) PMID:9055081
- hlh-3 (Helix-loop-helix protein 3): (Nematoda Life Stage, expression assay) PMID:29553368
- ins-1 (Insulin-like peptide INSL5): (Nematoda Life Stage, in situ reporter) PMID:17079685
- ins-7 (Insulin-like peptide 7;putative insulin-like peptide beta-type 4): (Nematoda Life Stage, in situ reporter) PMID:23395381
- inx-19 (Innexin-19): (Nematoda Life Stage, in situ reporter) PMID:17512411; (Nematoda Life Stage, in situ reporter) PMID:23093425
- K07C11.10 (BBSome-interacting protein 1): (Nematoda Life Stage, in situ reporter) PMID:15693946
- kvs-1 (BTB domain-containing protein): (Nematoda Life Stage, in situ reporter) PMID:12533541
- lag-1 (Suppressor of hairless protein homolog): (L1 larva Ce, in situ reporter) PMID:34232959; (L4 larva Ce, in situ reporter) PMID:34232959; 3 more
- lgc-56 (Ligand-Gated ion Channel;Ligand-gated ion channel 50): (Nematoda Life Stage, in situ reporter) PMID:33378642
- lin-11 (Protein lin-11): (L4 larva Ce, in situ reporter) PMID:28215941; (L4 larva Ce, expression assay) PMID:32814896; 4 more
- lin-29 (C2H2-type domain-containing protein;Zinc finger transcription factor lin-29): (adult Ce, expression assay) PMID:30599092; (L4 larva Ce, expression assay) PMID:30599092
- lin-41 (Protein lin-41): (Nematoda Life Stage, expression assay) PMID:35622497
- lite-1 (High-energy light unresponsive protein 1): (Nematoda Life Stage, in situ reporter) PMID:25640076
- lst-1 (Lateral signaling target 1 protein): (Nematoda Life Stage, in situ reporter) PMID:18629017
- mab-3 (Protein male abnormal 3): (L4 larva Ce, expression assay) PMID:30599092; (adult Ce, expression assay) PMID:30599092; 1 more
- mapk-15 (Mitogen-activated protein kinase 15): (Nematoda Life Stage, in situ reporter) PMID:29301909; (Nematoda Life Stage, in situ reporter) PMID:28745435
- mgl-3 (G-protein coupled receptors family 3 profile domain-containing protein): (Nematoda Life Stage, in situ reporter) PMID:18680713; (Nematoda Life Stage, in situ reporter) PMID:33378642
- mod-5 (Transporter): (Nematoda Life Stage, in situ reporter) PMID:21677178
- mps-1 (MiRP K channel accessory Subunit): (Nematoda Life Stage, in situ reporter) PMID:12533541
- mps-2 (MiRP K channel accessory Subunit): (Nematoda Life Stage, in situ reporter) PMID:15799965
- mps-3 (MiRP K channel accessory Subunit): (Nematoda Life Stage, in situ reporter) PMID:15799965
- ncs-1 (Neuronal calcium sensor 1): (Nematoda Life Stage, in situ reporter) PMID:11343658
- nhr-36 (Nuclear hormone receptor E75): (Nematoda Life Stage, in situ reporter) PMID:15620651
- nhr-67 (Nuclear hormone receptor family member nhr-67): (Nematoda Life Stage, in situ reporter) PMID:19641012
- nlp-3 (Neuropeptide-Like Protein): (Nematoda Life Stage, in situ reporter) PMID:11717458; (Nematoda Life Stage, in situ reporter) PMID:30677018
- nlp-7 (Neuropeptide-like protein 7): (Nematoda Life Stage, in situ reporter) PMID:15620651
- nmur-1 (G-protein coupled receptors family 1 profile domain-containing protein): (Nematoda Life Stage, in situ reporter) PMID:32350283
- nphp-1 (Nephrocystin-1-like protein): (Nematoda Life Stage, in situ reporter) PMID:15693946
- nphp-4 (uncharacterized protein): (Nematoda Life Stage, in situ reporter) PMID:15693946
- npr-2 (G-protein coupled receptors family 1 profile domain-containing protein): (Nematoda Life Stage, in situ reporter) PMID:25527285
- npr-5 (G-protein coupled receptors family 1 profile domain-containing protein): (Nematoda Life Stage, in situ reporter) PMID:19356718
- nsy-7 (Transcription factor nsy-7): (L4 larva Ce, in situ reporter) PMID:32814896
- ntr-1 (G-protein coupled receptors family 1 profile domain-containing protein;Nematocin receptor 1): (Nematoda Life Stage, in situ reporter) PMID:23112335; (Nematoda Life Stage, in situ reporter) PMID:23112336
- ntr-2 (Nematocin receptor 2): (Nematoda Life Stage, in situ reporter) PMID:23112335
- ocr-2 (Ion transport domain-containing protein): (Nematoda Life Stage, in situ reporter) PMID:15673683; (Nematoda Life Stage, in situ reporter) PMID:12160748
- odr-3 (Guanine nucleotide-binding protein alpha-17 subunit): (Nematoda Life Stage, in situ reporter) PMID:9459442; (Nematoda Life Stage, immunohistochemistry) PMID:9459442; 1 more
- odr-4 (Odorant response abnormal protein 4): (Nematoda Life Stage, in situ reporter) PMID:24603482; (Nematoda Life Stage, in situ reporter) PMID:9590179
- odr-8 (Ufm1-specific protease): (Nematoda Life Stage, in situ reporter) PMID:24603482
- osm-3 (Osmotic avoidance abnormal protein 3): (Nematoda Life Stage, in situ reporter) PMID:7714894
- osm-6 (Intraflagellar transport protein 52 C-terminal domain-containing protein): (Nematoda Life Stage, in situ reporter) PMID:9475731
- osm-9 (Ion transport domain-containing protein): (Nematoda Life Stage, in situ reporter) PMID:9334401
- pdfr-1 (Calcitonin receptor-like protein 1): (Nematoda Life Stage, in situ reporter) PMID:33378642
- pnc-1 (nicotinamidase): (Nematoda Life Stage, in situ reporter) PMID:24753121
- qdpr-1 (Dihydropteridine reductase): (Nematoda Life Stage, in situ reporter) PMID:25808955
- R102.2 (DUF4440 domain-containing protein): (Nematoda Life Stage, in situ reporter) PMID:15693946
- snf-5 (Sodium-dependent transporter snf-5): (Nematoda Life Stage, in situ reporter) PMID:23580723
- srb-6 (Serpentine receptor class beta-6): (Nematoda Life Stage, in situ reporter) PMID:33378642; (Nematoda Life Stage, in situ reporter) PMID:7585938
- src-1 (Tyrosine protein-kinase src-1): (Nematoda Life Stage, in situ reporter) PMID:12527374
- srd-1 (Serpentine receptor class delta-1): (Nematoda Life Stage, in situ reporter) PMID:7585938; (Nematoda Life Stage, in situ reporter) PMID:30792215
- srd-15 (G-protein coupled receptors family 1 profile domain-containing protein): (Nematoda Life Stage, in situ reporter) PMID:29293491
- srh-142 (Serpentine Receptor, class H): (Nematoda Life Stage, in situ reporter) PMID:29293491; (Nematoda Life Stage, in situ reporter) PMID:25594177
- srsx-28 (G-protein coupled receptors family 1 profile domain-containing protein): (Nematoda Life Stage, in situ reporter) PMID:29293491
- srsx-29 (G-protein coupled receptors family 1 profile domain-containing protein): (Nematoda Life Stage, in situ reporter) PMID:29293491
- srt-68 (Serpentine Receptor, class T): (Nematoda Life Stage, in situ reporter) PMID:29293491
- srt-70 (Serpentine Receptor, class T): (Nematoda Life Stage, in situ reporter) PMID:29293491
- srx-12 (G-protein coupled receptors family 1 profile domain-containing protein): (Nematoda Life Stage, in situ reporter) PMID:29293491
- srxa-1 (G_PROTEIN_RECEP_F1_2 domain-containing protein): (Nematoda Life Stage, in situ reporter) PMID:29293491
- sul-2 (Sulfatase N-terminal domain-containing protein): (Nematoda Life Stage, in situ reporter) PMID:33397961
- syg-1 (Ig-like domain-containing protein;Synaptogenesis protein syg-1): (Nematoda Life Stage, in situ reporter) PMID:19341471
- tax-6 (Serine/threonine-protein phosphatase 2B catalytic subunit): (Nematoda Life Stage, in situ reporter) PMID:11879652
- tba-9 (Tubulin alpha chain): (Nematoda Life Stage, in situ reporter) PMID:20421600
- tmc-1 (Transmembrane channel-like protein 1): (Nematoda Life Stage, in situ reporter) PMID:23364694
- tph-1 (Biopterin-dependent aromatic amino acid hydroxylase family profile domain-containing protein): (Nematoda Life Stage, RNA in situ) PMID:30150774; (Nematoda Life Stage, in situ reporter) PMID:20739712; 8 more
- trak-1 (HAP1 N-terminal domain-containing protein): (Nematoda Life Stage, in situ reporter) PMID:18592415
- ttx-7 (Inositol monophosphatase ttx-7): (Nematoda Life Stage, in situ reporter) PMID:17158747
- unc-17 (Vesicular acetylcholine transporter unc-17): (Nematoda Life Stage, in situ reporter) PMID:26705699
- vhl-1 (von Hippel-Lindau tumor suppressor homolog): (Nematoda Life Stage, in situ reporter) PMID:29241538
- xbx-9 (XK-related protein): (L3 larva Ce, in situ reporter) PMID:29301909
- Y55D5A.1 (Mediator complex subunit 8): (Nematoda Life Stage, in situ reporter) PMID:15693946
- zfh-2 (Zinc Finger and Homeobox;Zinc finger homeobox protein 4;Zinc finger protein): (L4 larva Ce, expression assay) PMID:32814896

Structure: ADFL
Amphid neuron, prob. chemosensory
Identifier: WBbt:0004003
Parent terms: is a lateral ganglion left neuron; is a ADF; is a head neuron; is a embryonic cell; part of amphid left sensillum
